# pseudouridine synthase activity

Organism: Candidozyma auris
Source: Gene Ontology annotations
Aspect: molecular function
Evidence codes: IEA electronic annotation

Catalysis of the reaction: a uridine in RNA = a pseudouridine in RNA. Conversion of uridine in an RNA molecule to pseudouridine by rotation of the C1'-N-1 glycosidic bond of uridine in RNA to a C1'-C5.

Genes annotated directly: enables, IEA (7):
B9J08_002474 CJI97_001547 CJI97_001737 CJI97_001881 CJI97_002017 CJI97_003899 CJI97_004638

Identifier: GO:0009982
Parent terms: is a intramolecular transferase activity
